Gene list: Opsins
Species: Homo sapiens
Database: Harmonizome dataset Reactome Pathways 2014
Link: http://www.reactome.org/PathwayBrowser/#/R-HSA-419771
Set type: pathway

Genes (9):
OPN4, OPN1SW, OPN1LW, OPN5, OPN3, RGR, RRH, OPN1MW, RHO
